Organism: Gallus gallus
Source: miEAA, miRBase Seed family mature

microRNAs (1):
gga-miR-1764-3p

microRNA set: GCUGCUU
